# Foxo3 (forkhead box O3) (part 2 of 3)

Organism: Mus musculus
Source: TFLink, small- and large-scale evidence

Targets, continued:
Cdc37, Pde6d, Szrd1, Pacsin1, Hnrnpc, Wwp2, Abhd3, 1700001O22Rik, Plcb1, Bnc1, Akr7a5, Frs3, Mrm2, Sec23ip, Cul9, Fam13b, Acacb, Arl4a, Psma6, Ylpm1, Rai14, Nek2, 2310022A10Rik, Rtf1, Bloc1s5,
Lin7c, Rab24, Cdc42ep3, Stat3, Cep78, Iqck, Mafb, Ago2, Wdr43, Tm7sf3, Map3k8, Rgmb, Mcu, Fbxw2, Rad51ap2, Fgfr2, Gid4, Add3, Ndrg3, Emx2, Snap29, Chst2, Stx16, Tlnrd1, Anapc13,
St7l, Scrt1, Cdc50b, Pex3, Sf3b3, Synj2bp, Anxa11, Mdh2, Ndrg4, Eef1akmt2, Wbp4, Knl1, Bahcc1, Ddx3x, Psat1, Rbsn, Spsb1, Ercc2, Appl1, Tprg1l, Vgll3, Kifap3, Triobp, Adgre5, Insyn2a,
Cd2ap, Sfxn2, Ankrd54, Spsb4, Dhx30, Setd3, Rfx3, Iba57, Gm20449, Mmadhc, Osm, Ppp2r1a, Ppp1cb, Fkbp3, Mfap3, Ndufa5, Foxk2, Zfp637, Orai1, Cbfa2t2, Srrm2, Hmgcr, Nt5dc1, Tsacc, Adam15,
Aif1l, Tnpo1, Dzip3, Csmd1, Pkn1, Btbd1, Pierce2, Slc5a6, Rab30, Kif13a, Ighmbp2, Zfc3h1, Adgrl1, Wdr77, Dynll1, Tubd1, Cadm1, Atpaf1, Dbr1, Gjd2, Sec16a, Slc22a21, Gng10, Nudcd3, Srd5a1,
Nup133, Cdnf, Bcr, Pias3, Ccnc, Macrod2, Cnnm4, Uqcrfs1, B4galt4, Hyal3, Aen, Pnkd, Aagab, Serpinb5, Eif4g2, Tollip, Klc1, Nr4a2, Irgq, Zfp518b, Prune2, Ankrd50, B3galt1, Cox14, Rpf2,
Ebf3, Grtp1, Trip11, Baz1a, Igf2bp1, Psmb4, Ncapg2, 1600014C23Rik, Dcaf17, Eif2ak2, Gm43552, Ube2e3, Med13l, Slc25a26, Ptcd3, Rb1, Tecr, Kif5b, Zcchc4, Snrnp35, Slc38a6, Speg, Nup107, A930002H24Rik, Ranbp17,
Prepl, Bag6, Ric8b, Sbds, Ehbp1, Sgms2, Cnnm3, Dtl, Mrs2, Frmd6, Gpr137c, Ubr1, Tpp2, Ing5, Irs2, Nf1, Rabl6, Mfsd2b, Psmd2, Idh1, Malt1, Syndig1l, Depdc7, Bmal1, Rnf207,
Rab10, Slc29a1, Ggnbp1, Zfyve1, Pwwp3a, Bzw1, Srrm1, Capn2, Arhgap39, Rsl1d1, Rdh10, Rubcn, Ctnnb1, Flcn, Vps16, Baiap2l1, Rmc1, Srf, Dnmt1, Arih1, Dcbld1, Dcaf5, Prkag2, Pole3, Eif1a,
Amz1, Gm20518, Arhgap42, Trappc2, Dazap2, Tmem127, Efr3a, Gdpd1, Rps9, Kif9, Nadk2, Echdc1, Aktip, Foxk1, Zbtb22, Dctn2, Rnf111, Fmnl3, Cops7a, Bmpr2, Fam234b, Cbl, Usp32, E2f8, Casp2,
Btf3l4, Rnf14, Adnp, Dnase2a, Dnajb5, L3mbtl2, Epg5, Rbm42, Klhdc8a, Bcas1, Thoc6, Hexd, Rab2a, Dph5, Dnal4, Prmt3, Coq5, Cycs, Cul7, Zfp62, Cep19, Akip1, Dux, Sys1, Rtn4rl2,
Ndufs7, Cdv3, Cdk5rap2, Nfs1, Brd10, Crlf1, Bcorl1, Eri2, Prpf18, Cyp4v3, Spint1, Stard3, Svbp, Mysm1, Fnbp1, Dhx35, Zic3, Ctbp1, Ogfrl1, Acox1, Rnf168, Herc1, Fmnl1, Atp6v1b2, Pik3r4,
Sugct, Chmp1a, Ndufc2, Spg11, Stard9, Gm43517, Aurkaip1, Csnk2b, Phldb2, Yipf1, Stk32c, Nr0b2, Slc25a19, Dctn6, Gm42878, Arhgef12, Pigs, Polr1b, Cnot8, Entpd1, Morn2, Ahctf1, Poc1b, Mmd2, Calm2,
Cd276, Luc7l, Kpna1, Sqle, Itpa, Gadd45a, Ell, Pemt, Ly75, Hk1, Uba52, Zfp524, Nt5dc3, Ctso, Txndc9, Faim, Raf1, Trmt1l, Epha1, Hdlbp, 2700049A03Rik, Serf1, Dhx40, Braf, Adck2,
Gad1, Igf1r, Slc25a38, Cnn3, Sec24c, Tmem65, Evi5, Zim1, Ap1s2, Urm1, Nufip2, Zcchc2, Med9, Ttll5, Fsd1l, Lrp5, Acad12, Nup155, Arl6, Diablo, Vps8, Mad1l1, Tns1, Ambra1, Garre1,
Fam110b, L3mbtl3, Pclo, Pygo2, Syde2, Ttc34, Slc44a1, Ap1s1, Ankra2, Lbr, Cep135, Pten, Ip6k1, Gtf3c4, Nsmce1, Tmx3, Pabir2, Tbk1, Stim2, Atp2b1, Capzb, Cacna1h, Ikbkg, Kalrn, Ube2d3,
Sart3, Ppie, Abcb10, Ldlrad3, Ccdc134, Cxcl2, Nkiras1, Qrich1, Spry2, Ndufb6, Slc7a5, Plxna4, Ggnbp2, Ier3ip1, Gm28778, Fbxo45, Sowahc, Rorb, Parp11, Alg10, Lamc3, Notch1, Gask1b, Cip2a, Kcnh1,
Bsg, Map3k7, Cul4b, Hs6st1, Gm10643, Lpin2, Tmem101, Sec61g, Dnajc13, Gorasp2, Rbm5, Unc45b, Atp23, Fam20b, Soat1, Tbc1d31, Kctd18, Unc119b, Aacs, Wfdc3, Usf2, Zfp236, Lrrc73, Mkks, Prkd2,
Epm2a, Fbl, Thumpd3, Twf1, Nexn, Pde1b, Scube1, Mtarc2, Noxo1, Rwdd3, 1810049J17Rik, Prkca, Jkamp, Rprm, Mrps6, Stmn1, Foxi3, Map2, Setd6, Ikbip, Rnf141, Strada, Dock9, Rprd2, Fam221b,
Bnip3, Ipmk, Uchl3, Cpsf4, Ppard, Bsn, Mpst, Nsrp1, Mme, Ogdh, Ccnt2, Tcf4, Mindy2, Ipp, Pik3cb, Nipsnap3b, Prkcg, Chka, Rabep1, Dad1, Swap70, Setd2, Ncstn, Trmt10c, Lsamp,
Cfap410, Flvcr2, Rundc3b, Opa1, Entrep2, Smg6, Psmd3, Phkb, Ostc, Gk5, Tomm40, Tbc1d9b, Eno4, Bak1, Carnmt1, Zranb3, Mettl1, Dtna, Immt, Matr3, Med26, Kat8, Ap5m1, Pdk2, Jade3,
Atg4d, Brca2, Paox, Fzd1, Tox, Frmd4b, Cdk9, Dnaaf4, Ciao3, Pxmp4, Usp49, Dstyk, Lancl2, Agps, 4933430I17Rik, Atf2, Tmed9, Dnajc27, Cpped1, Ints7, Slc16a6, Fmr1, Gsap, Hibadh, Slc44a5,
Zfp219, Slc1a4, Blcap, Kifc2, Pou2f1, Zdhhc9, Akain1, Cmc4, Polr2a, Pwwp2a, Ctnna3, Exosc9, Zfp277, Clcn6, Dnaja3, Pphln1, Tuba4a, Rnf31, Mllt1, Zbtb14, Prdx4, Washc3, Tlcd3a, Taf8, Stx18,
Cflar, Tnip1, Pofut1, Faap20, Elovl2, Tspan31, Mfsd11, Rpl15, Kcnmb4, P2rx3, Pim3, Rfc4, Eif5b, Atp5pf, Ankrd42, Sptlc1, Gnpda2, Dzank1, Sec14l1, Lclat1, Frg2f1, Ino80c, Mcm3ap, Prkcq, Aspscr1,
Ccdc146, Nde1, Ttf2, Gad2, Abhd17c, D930048N14Rik, Bud31, Osbpl1a, Lifr, Wdr82, Tra2b, Dnai7, Sco1, Togaram1, Smchd1, Cd109, Sncaip, Krtcap2, Dlg3, Slc25a12, Isca1, Slc13a4, Alas1, Yap1, Borcs6,
Pcna, Cox20, Arf1, Czib, Dpysl2, Fbf1, Stt3a, Ccser1, Spast, Cyfip1, Stard3nl, Mnd1, Luc7l3, Kif17, Smad2, Gcn1, Rb1cc1, Rtl8b, Nrxn3, Rbm33, Dnajc14, Jdp2, Arhgef2, Pms1, Ctnnd2,
Entpd7, Cluh, Cramp1, Mif4gd, Six5, Tmem50b, Zbtb38, Acap3, Tmem266, P2ry2, Myo1b, Gpatch1, Tor1aip1, E2f5, Rasgrf2, Mtnap1, Pabpc1, Slc30a2, Upf2, Inhca, Smndc1, Rbak, Glb1l, Pomgnt1, Mrps31,
Bcar3, Gsto2, Ldlrad4, Rad50, Bax, Grpel2, Colec12, Nck2, Tpr, Larp4b, Ndor1, Mnmip1, Armh1, Engase, Emc6, Tal1, Pigv, Syndig1, Zc3h13, Smarcc1, Syce3, Ercc5, Agtr1a, Stx4a, Csnk1g1,
Mtf1, Nars1, Nup58, Vps4b, Cebpd, Comtd1, Slc16a1, Tdrd3, Lsm4, Nrdc, Alg5, Mplkip, Rpf1, Stxbp4, Churc1, Secisbp2, Ptpra, Arrb1, Eya3, Serpinb6a, Evl, Dlgap2, Ppp1r16a, Sidt1, Brd9,
Slc20a2, Ccdc17, Mzt1, Zfp143, Rbm46, Vps36, Utp25, Asxl1, Mtdh, Ankrd24, Ssmem1, Eng, Gm11168, Kansl3, Nae1, Fbxl3, Adi1, Ube2t, Gm5113, Cyld, Dhodh, Pfkfb2, Thap4, Pex16, Avpi1,
Gm10840, Stk3, Tatdn1, Hexim1, Pex13, Tssk3, Ywhah, Mark2, Usp14, Gnai2, Ptprc, Rnf114, Blm, Cnbp, Ccnd3, Sms, Stom, Hykk, Dph3, Trip12, Dusp15, Fam171b, Lars1, Cinp, Sav1,
Jade1, Gmnn, Kif2a, Actrt3, Sgo1, Serpine2, Ss18, Plod2, E4f1, Usp31, Pcgf5, Dennd5a, Qng1, Eny2, Lhfpl2, Clpp, Hspe1, Ppp2r2b, Bloc1s1, Ddx10, Enpp1, Tmem19, Idi1, Letm1, Flna,
Dipk1a, Mindy1, Ebf4, Fam98a, Prnp, Guf1, Grik5, Lck, Fscn1, Zfp280b, Mrtfa, Vps26b, Prodh, Txlna, Lsm3, Alms1, Eml1, Rpa1, Sox13, Rab8a, Cfap61, Ap3s1, Smg1, Cyp1b1, Mtm1,
Atg10, Mtpap, Fyco1, Hook2, Atn1, Eif4a3, Golga2, Rbm47, Akap5, Med1, Cactin, Emsy, Wee1, Paip2b, Arid4a, Zfp81, Ddb1, Cibar1, Map3k4, Akap8, Upp1, Zbtb46, Arrdc3, Nhlrc3, Fbxo21,
Lsm7, Pfn2, Il17ra, Lrrc51, Tpbg, Msto1, Amz2, Ndufb5, Ccne1, Usp46, Pdcd6, Rif1, Pik3c2b, Tcf19, Arl4d, Ccnj, Skap2, Ppig, Senp5, Ap3m2, Wfs1, Tspan14, Paxbp1, Cnih3, Acat1,
Gm10722, Asns, Klf13, Nrm, Lactb, Elmod2, Ybey, Orai2, Ndufc1, Snapc4, Srp14, Slc35d1, Hps5, Wdr41, Atxn7l1, Scmh1, Uqcrc2, Ccdc57, Dgkz, Rnpc3, Foxn3, Vps29, Epo, Vmac, Sh3yl1,
Fam217b, Lpcat3, Nxpe3, Ap3d1, Ephb2, Hexb, Smc3, Grhl1, Tbccd1, Tmem53, Accs, Vps35, Cdca4, Sh3bp2, Cpe, Tob1, Vpreb1a, Ttc32, Zfp213, Gtf2a2, Sertad1, Lyrm2, Taf5l, Terf2, Zfp322a,
Nek9, Cacng4, Sack1d, Nsmce4a, Fa2h, Tmem11, Cchcr1, Sgk1, Ufsp2, Ppm1m, Ube3c, Lrfn1, Fam133b, Mcc, Mxd3, Copb1, Zfp248, Cnpy2, Tyro3, Spcs2, Foxred1, Thop1, Ggcx, Rpl26, Osbpl9,
Mafk, Ccdc85c, Kif3c, Fam120a, Dlg5, Plekho1, Hectd1, Klf15, Katnbl1, Rce1, Clock, Keap1, Rhoc, Hsd17b4, Supt3, Gpr162, Exosc4, Brix1, Adcyap1r1, Rdm1, Ercc6l2, Lrig1, Sc5d, Bclaf1, Anks1b,
Cetn2, Ppp1r12a, Zfp398, B3gat1, Tbl2, Ndufaf6, Svop, Gipc1, Kcnq5, Nup214, Aste1, Pcsk4, Senp1, Col8a2, Zbtb41, Trmo, Shmt1, Fbxo3, Emg1, Mtcp1, Nudt1, Wdr93, Herc4, Il10rb, Gprasp3,
Nwd1, Trpv2, Stox1, Kcnj2, Fis1, Atp6v1g1, Polr3f, Sdf2, Tsen2, Mrpl43, Nav2, Ctnnd1, Bltp3b, Zfp846, M6pr, Rab3il1, Poli, Hat1, Ndst3, Shank1, Gpc1, Entpd2, Slc39a7, Ankrd39, Bop1,
Cep95, Pprc1, Tor1aip2, Adamts19, Mad2l1, Dock4, Mtco2, Cplx3, Pop5, Themis2, Tubb6, Erfe, Rps6ka5, Zfp326, Ncs1, Mga, St3gal2, Ndufab1, Srgap1, Map3k5, Dhx33, Myo19, Gbp4, Lamtor1, Coro1c,
Selenos, Ube3b, 4833439L19Rik, Gm20431, Gm20715, Ube2m, Slc7a1, Gm29609, Tnk2, Mpdz, Kcnip3, Snx33, Hace1, Kif21b, Atp6v1g2, Fkbp4, Synm, Mbd5, Crebrf, Serinc1, Itpk1, Nucleolin, Gbf1, Pde8a, Tmem231,
Ift88, Kirrel3, Scn2a, Pank1, Hook1, Trpm1, Ctnnal1, Hps1, Calm1, Bpnt1, Eif4e2, Lsg1, Mast3, Maea, Mtmr6, Nmral1, Slc72a1, Adamtsl5, Nedd8, Acaa2, Scap, Nup54, Coro1a, Rap2a, Timm21,
Nabp2, Txn2, Anapc15, Zfpm1, Slc25a39, Zfp457, Coa6, Pxn, Xpo1, Fnbp1l, Akt1, Mtnd5, Fbxo38, Sdcbp, Cpeb2, Ctu2, Ube2i, Ddx4, Dis3l2, Icmt, Kars1, Nhej1, Septin10, Vps35l, Pkm,
Abcb6, Ssc4d, Traf2, Pdpr, Lmtk2, Psmg4, Bcl2l13, Syncrip, Nudc, Mbip, Ccar1, Angel2, Raly, Rps17, Atg2b, Adcy9, Slain2, Atg9b, Ywhab, Mpzl1, Cct2, Pfkl, Npdc1, Ctbp2, H4c1,
Reck, Rrp15, Ints13, Zc2hc1a, Cspg4, Myc, Retreg1, Txndc5, Atg4b, Vps13a, Kif21a, Trim35, Camsap1, Arl6ip4, Cops8, Il20rb, Lrrc8c, Pstk, Myrf, Pitpnm2, Ddx46, Eea1, Gfod1, Cyhr1, Bms1,
Maml1, Nop58, Ercc3, Pa2g4, Nsun6, Kcnd3, Etfa, Arhgdia, Jam2, Bace1, Lzts1, Zfp639, Ptpn23, Mov10, Rc3h1, Ubac1, Cenpp, Wdr26, Kcnu1, Acot7, Zfp710, Sacs, Rnf5, Wnk1, Golgb1,
Llph, Hvcn1, Lrpprc, Aak1, Kat5, Clcn7, Myo9a, Eef1a1, Fam91a1, Anp32a, Ube2f, Npas2, Rad17, Usp12, Kctd21, Mrps33, Ndufv1, Zfp11, Tanc2, Ptbp3, Hmgn1, Rps11, Lmntd2, Ube2o, Tbc1d1,
Adcy3, Mtmr4, Cep85, Pus7, Pomgnt2, Pdgfc, Rangap1, Ttll1, Mob4, Camk2d, Abt1, Mul1, Ube2r2, Necap2, Cabin1, Rnf227, Ccdc47, Cdadc1, Prrc1, Dis3l, Enoph1, Afap1, Nsun3, Lrsam1, Zfp553,
Rbmxl1, Nmbr, Ppp1r15a, Xbp1, Glud1, Cmas, Naa50, Adgrg6, Eif2b2, Gcsh, Rnf2, Spata1, Tmem39a, Zfp799, Tenm2, Nrg4, Smap1, Kbtbd4, Shox2, Rab5c, Nr1h2, Faxc, Cpsf7, Exoc3, Ints10,
Fosb, Csnk2a2, Nsun7, Ap4m1, Dmxl2, Klhl12, Cdk5, Tmbim1, Tmem170, Gm9996, Ankrd13c, Tusc3, Pofut2, Exosc3, Ndufaf1, Akna, Akap1, Ostf1, Dennd5b, Spindoc, Rasal3, Btbd2, Rfx2, Cyren, Ube2d1,
Zbtb9, Bsdc1, Sdhb, Ctdspl2, Itfg1, Rptor, Pxylp1, Gpr155, Zbtb7a, Smarcd1, Cptp, Gtf2h5, Mn1, Hmox2, Mcur1, Ube2a, Usp36, Slc35a1, Asf1a, Casc3, Arap2, Pign, Gnptab, Cntrob, Mrpl27,
Zgpat, Erp44, Nsmce2, Gatb, Wbp2, Prickle4, Drc8, Aurka, Nktr, Dap3, Bicd2, Cops9, Stxbp5l, E2f6, Zfp865, Dph6, Slc66a3, Plpp5, Lyzl4, Zmym5, Vdac1, Tamalin, Ttc39b, Ggps1, Cenpl,
Abcc10, Lpcat1, Col15a1, Kif26b, Nfib, H1f4, Cyb5d1, Zfp60, Slc7a4, Tnfsfm13, Zfp382, Mdh1b, Sel1l, Man1a, Sap30l, Rp2, Zfp748, Tceanc, Sfxn1, Nagk, Dnajc1, Abhd15, Pdia5, Ppp4r3b, Ift74,
Rasl11a, Ubap2l, BC029722, Hunk, Mal, Tpgs2, Cenatac, Btg1, Ebna1bp2, Ckap2, Plcl2, Sestd1, Tcta, Stx1a, Zfp595, Cog5, Gm28042, Pigo, Kat7, Mcidas, Adipor1, Ikzf2, Tsc22d4, Kpna4, Fhip2a,
Pid1, Coq8a, Pnrc2, Ube2q2, Ccdc88b, Arl14ep, Agap3, Creg1, Sos2, Erbb2, Xpc, Slc50a1, Rpap3, Plekhj1, Dtymk, Caprin2, Zfas1, Chuk, Dynll2, Zfp384, Zfat, Shisa2, Slc35e2, Meis3, Rdh14,
Klhdc7a, Rnf11, Nr2c2, Ptpn4, Cracdl, Taf3, Minpp1, Actb, Recql, Atp10d, Ice1, Pigz, Tut7, Trak2, Cpt2, Armc5, Capza1, Klf9, Nupr1, Surf4, Mrto4, Armh3, Slpi, Lrrc74b, Atraid,
Cyb5r4, Utp14b, Slc35f5, Utp15, Etf1, Cdt1, Pdia4, Borcs8, Agtpbp1, Rab40c, Lhfpl4, Ak6, Maskbp3, Ahcyl2, Asxl2, Auts2, Rela, Acly, Niban2, Narf, Smim20, Plekhh3, Cmtm4, Itgb1bp1, Jpt2,
Ttc14, Hmgb3, Dennd1a, Rpl32, Nsmf, Chn2, Txlnb, Sipa1l1, Timm17a, Cep128, Rps6ka3, Rnf149, Smpd4, Cyp51, Cadm2, Frmd4a, Uqcc5, Dsel, Nudt19, Cds1, Pura, Pik3ip1, Ksr2, Sos1, Anapc11,
Rpl28, Cdc26, Nuak1, Cdh2, Dpf1, Thbs3, Lemd3, Kif19a, H2az2, Hlx, Abce1, Macroh2a1, Tmem198b, Cpt1a, Tox3, Rpl31, Arhgef7, Ppp2r5a, Nckap1, Rapgef4, Wasf2, Gdpd5, Ndufv2, Zswim9, Lrp11,
Rbpj, Zgrf1, Xpa, Rab4a, Abcg4, Klf3, Vav3, Ppp1ca, Patj, Ripk2, Ubtd2, Snap91, Smco2, Ppp2r3a, Rasef, Taf9, Zxdc, Srrd, Kdm6a, Ubc, Tnfsf12, H2bc3, Katnal1, N4bp1, Ergic3,
Stk11ip, Zbtb26, Patz1, Fkbp1a, Irak3, Dek, Prkacb, Wnt7b, Stxbp1, Ccdc34, Ssb, Rpl7a, Uggt1, Scaf8, Cdc42ep4, Uqcc2, Dact3, Srsf6, Lamtor5, Eef2kmt, Anapc16, Slc6a6, Apcdd1, Timmdc1, Cnot1,
Inka1, Unc79, Apbb2, Dele1, Il17d, Mapk7, Rap1b, Dctn4, C5ar2, Hspa8, Arl8b, Mtg1, Erlin2, Ccpg1, Gm3625, Eif4a1, Dock3, Xpo7, Nsun2, Emp2, Slitrk6, Gm9978, Mettl6, Atf7, Kcnk2,
Zfp623, Gpr19, Diaph1, Yme1l1, Itpripl1, Shisa4, Cimip2c, Ubqln1, Zfand6, Cobl, Gps1, Gabpa, Ephb3, Eef1d, Lsm11, Hars2, Zfp292, Il4i1, Gstm1, Taf15, Mlec, Hrh1, Chdh, Tubb2b, Adgrl3,
Gpr157, Sorcs1, Ski, Tmem214, Cnppd1, Lrrfip2, A830005F24Rik, Elp4, Asnsd1, Bag5, Mical2, Dthd1, Tbc1d10a, Prr15l, Gtpbp3, Trappc9, P4ha1, Ppm1h, Plscr3, Erc1, Rnf167, Exoc7, Dus4l, Dhx15, Zfp128,
Grcc10, Slc5a3, Mthfd2, Prpf3, Pias2, Scn8a, Eri3, Cep170, Harbi1, Tab3, Mturn, Tnrc6c, Eif4a2, Tom1l2, Cs, Mrps16, Sntg2, Lmo2, Bhlhe40, Rcan3, Susd1, Csrp2, Mtx1, Kat14, Cbfb,
Dusp8, Hars1, Tfrc, Dld, Snx24, Abl1, Vma21, Prkaca, Ezh1, Samd15, Crnkl1, Fkbp8, Git2, 4933424G06Rik, Mterf4, Dgkh, Zc3h18, Ap5b1, Dtd1, Heatr3, Elf1, Hsdl1, Naaa, Skp1, Lrp3,
Plekhf1, Nmnat1, Cuta, Lmbr1, Tyw3, Tle4, Gal, Ncbp3, Cdipt, Ppm1f, Rps6kb1, Ddx23, Adprh, Sptbn4, Rragc, Fam229b, Serpini1, Tirap, Nherf2, Rnf41, Osbpl3, Dcun1d1, Csnk1g2, Lypd1, Gm21985,
Zfhx2, Sgms1, Lhx6, Capn7, Rnf187, Hmgb1, Mettl18, Spart, Ipo5, Zbtb16, Ghr, Ypel1, Calm3, Tmem121, Aip, Bcl9, Ccdc12, Cd83, Uqcrh, Iqub, Crlf3, Tada2b, Tspan3, Zfp512, Plod3,
Ube2n, Ppp4r2, Ssh2, Proser2, Prok2, Fbxo43, Med27, Usp16, Arl1, Cadm4, Rreb1, Zzz3, Dlst, Sec24d, Hif1a, Aamdc, Dok5, Fto, Slc7a11, Cttnbp2nl, Polg, Pard6a, Ciz1, Hnrnpa3, Zfp518a,
Atp6v0c, Acvr2a, Pcsk6, Egln2, Pgam1, Smtnl2, Gfer, C730034F03Rik, Eif2ak3, Crot, Zmiz1, Ppip5k2, Zfp54, Csrp1, Otx1, Amdhd1, Rnf7, Gpank1, Clk4, Txndc11, Eif5, Mapk1ip1, Gm49486, Sntb2, Spice1,
Hoxa4, Gm10699, Pabir1, Ccni, E2f3, Prelid3b, Mycbp, Hnrnpd, Zfp703, Cnot2, Dnajb1, Pet117, Aftph, Sri, Foxc2, Arid1a, Cnot9, Ube2e1, Miga1, Dpm1, Psma2, Srr, Ssrp1, Homez, Mgat4a,
Gnpat, Elobl, Bach1, Nat9, Btbd7, Mios, Ints9, Zscan20, Zfp770, Camk1, Ctdp1, Def8, Fbxo11, Xaf1, Kmt5b, Coa5, Zer1, Tex261, Arhgef39, Klhl35, Gpcpd1, Cacna1d, Aldh16a1, Chaf1a, Lonp2,
Ube2h, Hsd17b7, Mri1, Khdrbs3, Ccdc15, Lars2, Gtf2f2, Med17, Sinhcaf, Yrdc, Pxk, Uxs1, Pold2, Ulk2, Gaa, Oxa1l, Ezh2, Atf7ip, Siva1, Iqank1, Grin2c, Slc6a15, Rpl19, Msc, Klhdc4,
Abcb4, Sumo1, Rnmt, Rmnd5a, P4ha2, Smu1, Card19, Ddx50, Yif1b, Cyp39a1, Fzd7, Farp2, Tatdn3, Ttc4, Surf1, Usp38, Grap, Slc9a6, Zbtb39, Anapc10, Pithd1, Heatr6, Epc1, Pfkfb3, Cfap298,
Pot1a, Pde3b, Rabif, Ccdc18, Tlcd2, Cage1, Gpsm2, Ipo9, Zfyve9, Tubgcp2, Foxo3, Gtf3c1, Acss2, Ogfod3, Dtwd2, Flvcr1, Rufy2, Noc3l, Atp6v0a1, Pus1, Psmb9, Susd4, Ddx56, Dnaaf10, Osbpl7,
Trappc8, Trappc1, Atg4c, Ubqln2, Sh3bgrl3, Cd300c2, Rapsn, Sfr1, Drap1, Homer1, Klhl2, Amdhd2, Ptprn, Ykt6, Fbxw17, Cnbd2, Glod4, Brk1, Cttnbp2, Ska3, Rbbp4, Dhx9, Rasgrp1, Pip4k2c, Chp1,
Tmem39b, Ano4, Smcr8, 3110070M22Rik, Hlf, Lpar1, Mrps9, C1galt1, Rnaseh2a, Sertad4, Ebag9, Scamp4, Foxj3, Gm26938, Adamtsl3, Ppp1r13b, Arv1, Galnt18, Wars2, Mgat4b, Ppp1r14a, Rere, Pip4p1, Dipk1c, Smarce1,
Foxe1, Hectd4, Ralgapa1, Acd, Per1, Sec63, Pcnx4, Gng4, Grk4, Fan1, Tmtc1, Sox12, Hddc2, Zswim6, Laptm4a, Ccdc59, Fam53c, Nfe2l3, Slc1a1, Top6bl, Axin2, Gjc1, Jarid2, Pmf1, Endov,
Kcnq4, Pde7a, Commd1b, Pcgf1, Cldn23, Pum1, Mlf2, Sirt7, Agtrap, Slc29a3, Rims2, Ncoa4, Hoxb9, Xrra1, Pjvk, Kcnip2, Mxi1, Det1, Ascc3, Noc4l, Ralb, Skic8, Fbxl19, Suclg1, Gatm,
Fat1, Gpr135, Slc25a28, Cnrip1, Abhd10, Hagh, Rbfox2, Eed, Oard1, Mthfsd, Qtrt2, E2f2, Timm17b, Phf12, Pus10, Map3k2, Sod2, Ammecr1l, Trim26, Metap1, Pde10a, Large1, Tbc1d23, Zyx, Cgrrf1,
Tgm4, Ccdc9, Plekhb1, Unk, Polr2f, Primpol, Naxd, Inafm2, Pcmtd2, Rps10, Kras, Efna3, Hnrnpab, Exoc4, Rrp8, Nop2, Exosc5, Cbx7, Zfp871, Trip13, Gabpb1, Mtnd1, Rtn1, Tmem178, Bet1l,
Cbarp, Opn3, Srd5a3, Prpf4, Rala, Plxnd1, Ccdc163, St3gal5, Park7, Cercam, Dus2, Kat6b, Tm2d1, Letm2, Odr4, Bean1, Hnrnph3, Abcc5, Rapgefl1, Hs3st1, Ankrd6, Adrm1, Sf3b6, Ifrd1, Pcbp2,
Slc2a1, Mnt, Rnft2, Cdc37l1, Tada3, Lrpap1, Fkrp, Gbe1, Ppp2r5e, Sertad3, Mtus1, Polk, Zfp667, P2rx5, Usp33, Sgo2b, Cdk5r1, Snx5, Ralgapa2, Arid2, Sel1l3, Med8, Tcf7l2, Invs, Pafah2,
Psmb2, Edaradd, Zfp91, Flrt2, Zfp644, Chd1, Fbxo48, Yeats4, Armcx1, Cln8, Elmo1, Rnf166, Slc9a1, Rab3gap2, Gpr55, Chd2, Psmg2, Ddx39a, Usp6nl, Usb1, Irak1, Pagr1b, Supt20, Ccdc107, Samd1,
Srsf12, Mrps23, Stk39, Itgb3bp, Prpf6, Galnt11, Chpf, Fbn1, Exoc6b, Smyd5, Wdcp, Recql4, Nampt, Dpyd, Elk4, Tial1, Ndufv3, Ankrd12, Coq9, Prdm1, Sowahd, Nrbp1, Tmem132a, Smc5, Bptf,
Npc2, Rasal2, Nudt9, Trp53rkb, Cherp, Spag9, Gnpnat1, Abhd18, Ccdc50, Oasl2, Hspbp1, Pdcd7, Snx25, Ino80, Hdc, Cks2, Gm27029, Tgfa, Cpq, Mgat5b, Ecpas, Pimreg, Pcnp, Cdyl2, Nfat5,
Samd10, Cript, Vma12, Eprs1, Atp6ap1, Scarb1, Rimbp2, Stag2, Arhgef26, Heatr1, Trmt6, Mrpl14, Enho, Pde5a, Patl1, Tmeff1, Tada2a, Atl3, H2bc14, Cdan1, Fam216a, Khdrbs1, Steap2, Cntln, Phospho1,
Ndufa3, Spag8, Rps5, Ermp1, Gpr63, Pcbp3, Ube2b, Eif3i, Plxnb1, D5Ertd579e, Mapkapk5, Dynlrb2, Dennd6a, Cfap97, Adgrf5, Vkorc1, Fxr2, Pgap1, Tmem8b, Uba2, Rexo2, Lztfl1, Adamts8, Rtn3, Ube2g2,
Chchd5, Chaf1b, Vangl2, Rtp4, Elovl4, Gm28051, Washc1, Ift38, Nob1, Morc3, Tcof1, Prmt5, Nsun4, Fmn1, Elapor2, Hspb2, Ubald2, Fez1, Ppp4r1, Psmd7, Itsn1, Zfp866, Lypd6b, Slc35c1, Rps6ka4,
Vmn1r4, Cnot11, Mixl1, Pigu, Cdc20b, Il15ra, Acer3, Tmem219, Thumpd1, Scn3b, Sec61a1, Rpl27a, Sypl1, Psmg1, Spata31e2, Pm20d2, Ipo4, Klc2, Acaca, Ryk, Mrpl39, Slx1b, Xpnpep1, Mkln1, Aldh18a1,
Map1s, Fnip2, Ddx60, Sephs1, Gorab, Hint2, Rev3l, Desi2, Safb2, Fdxr, Fem1b, Tnfrsf9, Eif2s3x, Zfp668, Tsg101, Ythdf1, Kif1b, Tomm20, Abhd11, Dhps, Otub2, Bbc3, Wwox, Tcp1, Mief1,
Srsf10, Slc36a1, Gatc, Fam204a, Asap2, Bacc1, Cept1, Tfeb, Usp5, Tmem260, C8g, Fech, Tmem126a, Osmr, Ankrd29, Fpgt, Zfp101, Gga2, Plaa, Pes1, Abcd1, Wrn, Mapk3, Zfp105, Bcas3,
Srsf2, Prkag1, Mims1, Homer2, Smox, Rtca, Mageb3, Slc22a15, Ctcf, Etaa1, Lmo4, Spopl, Adprm, Man2a2, Atp1a1, Gabra2, Plcb3, Ogfod2, Slc39a6, Rdh13, Txnl1, Eif4enif1, Xpo4, Pex1, Naa30,
Zbtb37, Ndufb9, Xpnpep3, N4bp2l1, Pih1d1, Kmt5a, Paip2, Prrc2b, Mtcl2, Cdc20, Bach2, Bcap31, Snx11, Pdzd4, Birc2, Lrch3, Tmem268, Tmco1, Camsap2, Atrnl1, Crtc2, Larp1, Ica1, Apeh, Tarbp2,
Sugt1, Bbof1, Sugp2, Sh2b1, Ftsj3, Rabep2, Srsf4, Rbbp5, Ncoa5, Ctbs, Tipin, Pmepa1, G3bp1, Psen2, Slc33a1, Sumo3, Reps2, Arhgap35, Zfp715, Cox4i1, Wac, Gm21411, Abhd17a, Rcor3, Syn2,
Nvl, Timm9, Pla2g6, Stau2, Ephx4, Srsf7, Kmt2a, Wdr17, Leo1, Batf2, Rpl27, Tgm1, Hsp90b1, Zfp69, Prkx, Agl, Gnaz, Cdk5rap3, Asph, Sec13, Bin3, Lgalsl, Kmt2e, Klhdc3, Sh3gl3,
Vav2, Snrnp70, Whamm, Acbd3, Zfp938, Phykpl, S1pr5, Tcf7, Blvrb, Usp1, Tmem33, Qser1, Nxf1, Psmc6, Phf3, Atg12, Dram1, Ankrd13b, Plcd4, Rab11fip4, Senp6, Swi5, Fth1, Rpl5, Xrcc4,
Zfp329, Arhgap20, Ddit3, Bdp1, Snx18, Egr1, Herc2, Arhgap26, Zmym4, Pttg1ip, Gpn2, Micu2, Slc38a12, Aff4, Foxa3, Rab5if, Gk, Rab3d, Ankrd16, Tln1, Myo6, Prss36, Btbd10, Atp5mc3, Zfp395,
Hpca, Aggf1, Txn1, Stau1, Nacc1, Tfe3, Micu1, Mrpl23, Akirin2, Dctn3, B230104I21Rik, Bmpr1a, Trim32, Ankhd1, Mex3c, Shc3, Cdh4, Tmem79, Tbpl1, Pars2, Slc30a5, 4930558K02Rik, Lman2, Polr3d, Vps13d
